# heteromeric SMAD protein complex

Organism: Canis lupus familiaris
Source: Gene Ontology annotations
Aspect: cellular component
Evidence codes: IBA biological aspect of ancestor; IEA electronic annotation

A protein complex composed of SMAD family proteins, a transcription factor complex which binds to the promoters of target genes and recruits co-activators and histone acetyltransferases, facilitating transcription. Phosphorylation of the non-SMAD4 subunit(s) enables binding of SMAD4 to form heteromeric complexes that enter the nucleus to initiate gene transcription. DNA-binding specificity is conferred by other transcription factors binding to SMAD complexes. Interactions with coactivators or corepressors modulate their transcriptional activity. Can be heterotrimeric or heterodimeric.

Genes annotated directly (3):
- SMAD1 (SMAD family member 1): part of, IEA
- SMAD3 (SMAD family member 3): part of, IEA
- SMAD9 (SMAD family member 9): part of, IEA

Genes annotated directly: part of, IBA; IEA (5):
SMAD7, SMAD5, SMAD2, SMAD4, SMAD6

Identifier: GO:0071144
Parent terms: is a SMAD protein complex; is a RNA polymerase II transcription regulator complex
